# G protein-coupled purinergic nucleotide receptor activity (GO:0045028)

Organism: Homo sapiens
Source: miEAA, GO Annotations indirect mature

microRNAs (64):
hsa-miR-24-3p hsa-miR-208b-5p hsa-miR-125b-2-3p hsa-miR-504-5p hsa-miR-448 hsa-miR-19b-1-5p hsa-miR-3680-3p hsa-miR-1281 hsa-miR-4494 hsa-miR-507 hsa-miR-221-5p hsa-miR-3617-5p hsa-miR-660-3p hsa-miR-4635 hsa-miR-5697 hsa-miR-4485-5p hsa-miR-19b-2-5p hsa-miR-3156-3p hsa-miR-4284 hsa-miR-186-3p hsa-miR-6788-3p hsa-miR-624-3p hsa-miR-3663-5p hsa-miR-1290 hsa-miR-557
hsa-miR-19a-5p hsa-miR-876-5p hsa-miR-4666a-5p hsa-miR-603 hsa-miR-5689 hsa-miR-607 hsa-miR-6778-3p hsa-miR-4457 hsa-miR-4301 hsa-miR-153-3p hsa-miR-5193 hsa-miR-149-5p hsa-miR-6749-3p hsa-miR-3167 hsa-miR-2276-3p hsa-miR-532-3p hsa-miR-6791-3p hsa-miR-3157-5p hsa-miR-548an hsa-miR-8485 hsa-miR-330-3p hsa-miR-1307-3p hsa-miR-4731-3p hsa-miR-208a-5p hsa-miR-329-5p
hsa-miR-450b-5p hsa-miR-562 hsa-miR-6768-3p hsa-miR-641 hsa-miR-188-3p hsa-miR-4801 hsa-miR-8073 hsa-miR-335-5p hsa-miR-600 hsa-miR-95-5p hsa-miR-4463 hsa-miR-4484 hsa-miR-4716-5p hsa-miR-6829-3p
